# calcium ion import into sarcoplasmic reticulum

Organism: Homo sapiens
Source: miEAA, miRPathDB GO Biological process mature

microRNAs (5):
hsa-miR-30a-5p, hsa-miR-30b-5p, hsa-miR-30c-5p, hsa-miR-30d-5p, hsa-miR-30e-5p
